Kinase: MAP2K6 (mitogen-activated protein kinase kinase 6)
Organism: Homo sapiens
Source: PTMsigDB
Category: kinase substrate sites from in vitro kinase-to-phosphosite screens

Substrates and sites (13):
- CARHSP1 (calcium regulated heat stable protein 1): S30; S32
- GIGYF2 (GRB10 interacting GYF protein 2): T382
- HNRNPU (heterogeneous nuclear ribonucleoprotein U): S252
- KHDRBS1 (KH RNA binding domain containing, signal transduction associated 1): S35; T33
- MAP2K6 (mitogen-activated protein kinase kinase 6): S26; T28
- MAP3K3 (mitogen-activated protein kinase kinase kinase 3): S337
- PRP4K (pre-mRNA processing factor kinase PRP4K): S580
- RALGAPA1 (Ral GTPase activating protein catalytic subunit alpha 1): T1049
- RBM3 (RNA binding motif protein 3): Y129
- SRSF6 (serine and arginine rich splicing factor 6): S303
- TOMM70 (translocase of outer mitochondrial membrane 70): S91
- TRAFD1 (TRAF-type zinc finger domain containing 1): S327
- YTHDC1 (YTH N6-methyladenosine RNA binding protein C1): S308
